FBXO36 (Homo sapiens): relations recorded in curated interaction databases

FBXO36 interacts with CDH11 (BioGRID) [PMID 35831314]; SKP1 (BioGRID) [PMID 26087183, 33961781].
FBXO36 is in a complex with CUL1 (IntAct) [PMID 14681455, 15520277, 34445249]; RBX1 (IntAct) [PMID 14681455, 15520277, 34445249]; SKP1 (IntAct) [PMID 14681455, 15520277, 34445249].